GO term: elongation factor-2 kinase activity
Species: Danio rerio
Database: Gene Ontology annotations
Description: Catalysis of the reaction: ATP + [elongation factor 2] = ADP + [elongation factor 2] phosphate.
Identifier: GO:0004686
Synonyms: eEF-2 kinase activity
Parent terms: is a calcium/calmodulin-dependent protein kinase activity
Aspect: molecular function
Evidence codes: IBA biological aspect of ancestor; IEA electronic annotation

Genes annotated directly (1):
- eef2k (eukaryotic elongation factor 2 kinase): enables, IEA; IBA
